mrn
Homo sapiens, Harmonizome dataset GeneRIF Biological Term Annotations

Set type: biological term
Association: gene-biological term associations from literature-supported statements describing functions of genes
Measurement: association by literature curation

Genes (21):
ATM, ATR, BLM, BRCA1, CHEK2, DCLRE1B, E2F1, EXO1, FANCD2, HNRNPUL1, HNRNPUL2, MRE11, NBN, PRKDC, RAD50, RBBP8, RPA1, RPA2, SKP2, TERF1, TP53BP1
